Gene set: layer 6a of PaS
Species: Mus musculus
Database: Enrichr library Allen Brain Atlas
Set type: genes expressed above or below the brain average in a brain structure
Resource: http://www.brain-map.org/

Up-regulated or higher (301):
Doc2a, Rprm, Hrh1, Mpzl1, KIAA1107, Thbs4, Myh4, Tle1, Trib2, Sdk2, Agxt2, Blnk, Syce2, Nr2f1, Bpifb2, Llph, Klf4, Slc24a1, Id3, Fos, Ier5, Plxna3, Pou5f2, Bmp3, Tusc1,
Arhgap25, Olig2, Vopp1, Hdhd5, Catsperb, Nr3c1, Tmem236, Rab26, Fbxl5, Trib1, Zbtb33, Hsd17b6, Atp7a, C1qb, Trpa1, Ccl20, Rell1, Itga5, Pdcd1lg2, Nrp1, Hdgf, Aldh1b1, Satb1, Pla2g3, Igsf9b,
Elf1, Erbin, Gpd2, Tle4, Abcb6, Pde1a, Galnt9, Lct, Mical2, Cdh18, Trim59, Ddit4l, Sulf2, Btg2, Prrg4, Gng12, Faah, B3galt2, Khdrbs3, LOC102723903, Mgam, Bmper, Spib, Top2b, Pitpnm2,
Ankrd29, Ncald, Twf2, Pcsk5, Btbd10, Lyg1, Ttc9b, Gli3, Mybl1, Msr1, Gale, Msrb2, Pygl, Cplx3, Tmem44, Col5a1, Hoxc10, Efhd2, Cbr3, Akap3, Adgra1, Lsm11, Pitx3, Cds1, Usp36,
Cdh11, Rbm18, Or9a2, Limch1, Slc8a1, Ccn1, Fam72a, Ndst3, TAS2R40, Rxfp1, Prickle1, Igfbp4, Pdlim1, Ctdspl2, Dhh, Rbm6, Cibar1, Ccn3, Sstr4, Cd6, Cdc25c, Ets2, Cntn3, Chl1, Mphosph6,
Trpc4, Ccn2, C17ORF89, Rgs12, Rbbp9, Nr3c2, Trmt9b, Grp, Lrrc19, Shisa5, H1f6, Mef2d, Commd7, Arhgap26, Prss12, Tekt5, Cckbr, Wnt5b, Slamf6, Atp8b2, Cntnap4, Lipm, Chrd, E2f1, Id2,
Tbr1, Tox, Ift54, Afap1, Stc2, Pou4f2, Slc17a3, Cercam, CYP2F1, Dok5, Cd34, C8ORF46, Ei24, Commd2, Parvg, Tmem200a, Etv5, Ldb2, Dlx3, Mrpl1, Mfsd2b, Slc46a2, Mageh1, Cdh20, KIAA1217,
Neurod6, Nemp2, Slc2a2, Tcf4, Gdf7, Trhde, Bcl11a, Dtwd1, Pcdhb4, Tle3, Elovl7, Nr4a2, Dsc3, Plekha7, Osmr, Kcnd1, Cort, Ccl24, Ffar2, Nudt4, Pop4, Slc14a2, Setd4, Cap1, Wnt10a,
Zmat4, Zswim5, Bach1, Echdc2, Crhbp, Ube2w, Man1c1, C8ORF34, Fbxl16, Sobp, Rpgrip1, Sytl2, Fezf2, Etv2, Trim65, Atp8b3, Tst, Tceal9, Loxl2, Trdmt1, Cr1l, Tdrd1, Itgb7, Dlg1, Hlf,
Tube1, Slc1a2, Zfp507, Dkk3, Loxl4, Pgm2, Arhgap28, Il1f10, Ndst4, Rem1, Antxr1, Igsf21, Mmp16, Inhbe, Clstn2, Net1, Gxylt2, Soat2, Scai, Arl13a, Zdhhc9, Zbtb16, Pkhd1l1, Fbln2, Pknox2,
Rgn, Cuzd1, Chmp2b, Stac2, Ppid, Cnot7, Lgals2, Bpifa2, Mmp17, Rai14, Cc2d1b, Gzf1, Septin7, Airim, Nfix, Spint1, Hsd11b2, Slc25a47, Csrp1, Fgd5, Rbbp4, Cyb561, Zscan10, Abra, Gpr82,
Serpini1, Adamts4, Xrcc3, Slamf1, C9ORF43, Ints7, Cxcl2, Prkag2, Ctsw, Chrna5, Fbn2, Mylip, Pin4, Dsg2, Slc39a11, Pde3b, Atf5, Dkk1, Gpr161, Col23a1, Nr4a1, Midn, Slc60a1, Gpr83, ACSM2A,
Hgf

Down-regulated or lower (300):
Acacb Actl6a Actr5 Adam28 Adamts12 Adamts17 Adgrf5 Adhfe1 Agfg2 Agps Agrn Ak4 Akr1b10 Akr1d1 Alkbh3 Als2 Angptl2 Ankfn1 Ankrd2 Ankrd6 Apc2 Arvcf Ascc2 Asf1b Atoh1
Atp11a Aurkb Avpr2 Awat1 Batf Bbox1 Bcl2l12 Birc5 Bmx C10ORF11 C16ORF54 C17ORF74 C1ORF85 C22ORF23 C2ORF68 C9ORF85 Calr3 Capn5 Capza1 Card9 Cbln4 Ccndbp1 Cd320 Cd5l Cdc42ep5
Cdh4 Cdkal1 Cdr2 Col15a1 Col2a1 Col6a6 Cpt1a Creb3l1 Crybg2 Ctsk Cul7 Cxcl3 Dach2 Dcaf10 Dck Dclre1c Dct Ddx60 Dennd1b Dennd2c Derl3 Dhrs13 Dnajb4 Dnajc1 Dnajc25
Dnlz Dnmt3b Dpm3 Dram1 Drc10 Dscam DYNLT1 Ears2 Ece2 Eci1 Efhd1 Eif2b3 Eif3f Emilin3 Eno4 Epn3 Ercc8 Esrp1 Evx1 Fam20c Fastkd2 Fat1 Fbln7 Fcf1 Fggy
Fhad1 Fmnl3 Galnt1 Garin5a Gas2l1 Gimap4 Gja8 Gkap1 Gnb3 Gng7 Gpc3 Gpc5 Gpr153 Grhl2 Grid2ip Gstm2 Gtf2h2 Gtf3c2 Gtf3c5 Ngb Haus8 Hcn3 Hebp2 Hlcs Hlx
Hmga1 Hoxb6 Hpcal1 Hpn Idh2 Impg1 Insl5 Ints2 Iqcj Isoc1 Itga10 Itga2b Itgb1bp1 Itpkb Kbtbd3 Kdm5d Kera Kif3a Klhdc8b Krtcap2 Lfng Lgals8 LGALS9B Lgr5 Lin9
Liph Lmcd1 LOC101929469 Lrch1 Lrrc27 Lsg1 Lsm10 Lsm3 Mcm9 Megf11 Meox2 Mesd Micall2 Micos10 Mip Mlana Mmp11 Mmp15 Mmp7 Morc4 Mpnd Mpzl3 Mrgprx3-ps Mrpl19 Mrps23
Msln Myo3b Nat10 NAT6 Nek5 Nhs Nid2 Nkain2 Noc3l Myc Notch4 Nrbp1 Nrip2 Nsrp1 Nsun4 Nucb1 Nutf2 Olig3 Ostc Pag1 Pappa2 Patz1 Pcdha7 Pde8a Pdk4
Peg10 Phox2a Pigk Pigv Plaat1 Pld5 Plekhf2 Plg Plk3 Plpp4 Polr3e Pou2af3 Ppfia1 Ppih Ppp2r2b Ppp4c Ptcra Pudp Rab44 Radil Rag2 Ranbp17 Rasa4 Rassf6 Rec8
Rfxank Rhbdf2 Riok1 Rnase6 Rpp21 Rpp30 Rsu1 Rtl3 Rtn4ip1 Saxo4 Scpep1 Scrib Sdcbp2 Sema3d Sfrp2 Siglece Slc1a6 Slc25a25 Slc35d2 Slc38a10 Lat2 Smpd2 Snapc2 Spast Spata7
Spef1 Spmap2 Spryd4 SULT1C3 Syce3 Sync Tafa5 Tapbp Tapbpl Tas2r138 TAS2R60 Tbc1d10c Tbxas1 Tcf21 Polk Tfap2d Tfpi Tgfbr2 Timp3 Tle2 Tlx2 Tmed3 Tmem171 Tmem176a Tmem38b
TNFRSF10A Tnk1 Tnn Tonsl Tpcn2 Trip11 Ttc21a Txndc5 Tyw3 Ube2t Ublcp1 Ufsp1 Unc5cl Usp18 Usp8 Vwa3a Wee2 Xirp2 Xpc Zbtb24 Zfp217 Zfp462 Zfp521 Zfp618 Zmpste24
